GO term: neutrophil migration
Species: Sus scrofa
Database: Gene Ontology annotations
Description: The movement of a neutrophil within or between different tissues and organs of the body.
Identifier: GO:1990266
Parent terms: is a granulocyte migration
Child terms with annotated genes: neutrophil chemotaxis (32); neutrophil extravasation (3)
Aspect: biological process
Evidence codes: IBA biological aspect of ancestor; IEA electronic annotation

Genes annotated directly (5):
- EMP2 (epithelial membrane protein 2): involved in, IEA
- GP2 (glycoprotein 2): involved in, IBA
- IRAK4 (interleukin 1 receptor associated kinase 4): involved in, IEA
- ITGB2 (integrin subunit beta 2): involved in, IEA
- UMOD (uromodulin): involved in, IBA; IEA

Further genes annotated to more specific terms (33):
- CXCL10 (C-X-C motif chemokine ligand 10)
- LOC100124654 (C-X-C chemokine receptor type 2)
- CCL27 (C-C motif chemokine ligand 27)
- CXCL11 (C-X-C motif chemokine ligand 11)
- CXCL8 (C-X-C motif chemokine ligand 8)
- S100A9 (S100 calcium binding protein A9)
- S100A8 (S100 calcium binding protein A8)
- PPIB (peptidylprolyl isomerase B)
- CXCL9 (C-X-C motif chemokine ligand 9)
- PLA2G1B (phospholipase A2 group IB)
- LOC100520680 (platelet factor 4)
- A0A8W4F6C3
- PPIA (peptidylprolyl isomerase A)
- CXCL13 (C-X-C motif chemokine ligand 13)
- CCL3L1 (chemokine (C-C motif) ligand 3-like 1)
- CXCL2 (chemokine (C-X-C motif) ligand 2)
- JAML (junction adhesion molecule like)
- TGFB2 (transforming growth factor beta 2)
- DPEP1 (dipeptidase 1)
- CKLF (chemokine like factor)
- LOC100515345 (C-X-C chemokine receptor type 2)
- GPR35 (G protein-coupled receptor 35)
- PECAM1 (platelet and endothelial cell adhesion molecule 1)
- PPBP (pro-platelet basic protein)
- AMCF-II (alveolar macrophage-derived chemotactic factor-II)
- A0A287BFR1
- SYK (spleen associated tyrosine kinase)
- EDN2 (endothelin 2)
- CXADR (CXADR Ig-like cell adhesion molecule)
- LOC100525396 (growth-regulated protein homolog gamma-like)
- PIKFYVE (phosphoinositide kinase, FYVE-type zinc finger containing)
- PRTN3 (proteinase 3)
- GBF1 (golgi brefeldin A resistant guanine nucleotide exchange factor 1)
